Organism: Homo sapiens
Source: Enrichr library Rare Diseases AutoRIF Gene Lists
Set type: genes associated with a disease
Resource: https://amp.pharm.mssm.edu/geneshot/

Genes (136):
ADCYAP1, APC, AVP, BAD, BAX, BID, BRD4, BTC, C3, CA2, CASP8, CCK, CD4, CD40, CD40LG, CDK6, CDKN1A, CDKN1B, CDKN2B, CDKN2C, CDX2, CEACAM5, CFP, CGA, CHGA,
CHGB, CHIA, CNP, CST3, DAXX, DMD, EGF, EPCAM, ERBB4, EVX1, FADD, FAP, FAS, FFAR1, FGF21, FOXA2, GAN, GAS6, GATA4, GATA6, GCGR, GFAP, GHRH, GIP, GK,
GLP1R, GPI, GPR119, GPT, GRN, HDAC11, HMGN1, HMGN2, HOXC6, HP, IAPP, INS, ISL1, ITCH, KLK10, KLK6, KY, LARS1, LYVE1, MADD, MAF, MAFA, MAFB, MARCO, MED1,
MEN1, MKI67, MOK, MSC, MTOR, MUC6, MUTYH, MYC, MYCN, NEUROD1, NKX6-1, NODAL, NOTO, NPY, PAX4, PAX6, PCNA, PCSK1, PCSK1N, PDX1, PGP, PI3, PKD2, POLE, POMC,
PTEN, PTH, PTPRN, PTPRN2, RAB3A, RADIL, RAN, REN, SCG5, SLC30A8, SLC39A4, SMS, SNAP25, SPINK1, SQSTM1, SSR2, SST, SSTR1, SSTR2, SSTR3, SSTR4, SSTR5, STX1A, SYP, TCF7L1,
TNF, TNFRSF10A, TNFRSF10B, TNFSF10, TTR, TYR, UBC, UTRN, VHL, VIP, WNT7A

Gene set: Glucagonoma
